Organism: Rattus norvegicus
Source: Gene Ontology annotations
Aspect: biological process
Evidence codes: IBA biological aspect of ancestor; IDA direct assay; IMP mutant phenotype; ISO sequence orthology

Genes annotated directly (13):
- Arrb2 (arrestin, beta 2): involved in, IBA; ISO
- Dnm1 (dynamin 1): involved in, IMP PMID:14709338
- Drd2 (dopamine receptor D2): involved in, IDA PMID:14617818
- Dnm2 (dynamin 2): involved in, IMP PMID:14709338
- Adm (adrenomedullin): involved in, ISO
- Sag (S-antigen visual arrestin): involved in, IBA
- Calca (calcitonin-related polypeptide alpha): involved in, ISO
- Pld2 (phospholipase D2): acts upstream of or within, ISO
- ENSRNOG00000063241: involved in, IBA
- Grk4: involved in, IMP PMID:12519791
- Arrb1 (arrestin, beta 1): involved in, IBA; ISO
- Drd3 (dopamine receptor D3): involved in, IDA PMID:14617818; ISO
- Gtf2h2 (general transcription factor IIH subunit 2): involved in, ISO

Further genes annotated to more specific terms (1):
- Ptger3 (prostaglandin E receptor 3)

GO term: G protein-coupled receptor internalization
The process that results in the uptake of a G protein-coupled receptor into an endocytic vesicle.
Identifier: GO:0002031
Synonyms: G-protein coupled receptor internalization
Parent terms: is a receptor internalization; part of desensitization of G protein-coupled receptor signaling pathway
Child terms with annotated genes: prostaglandin receptor internalization (1)
